NFKBID (Homo sapiens): relations recorded in curated interaction databases

NFKBID interacts with ADAMTSL4 (IntAct/BioGRID) [PMID 32296183]; AIRIM (IntAct/BioGRID) [PMID 32296183]; ANXA11 (IntAct/BioGRID) [PMID 32296183]; ARHGEF2 (IntAct/BioGRID) [PMID 32296183]; ATG3 (BioGRID) [PMID 33961781]; BEX2 (IntAct/BioGRID) [PMID 32296183]; C1orf94 (IntAct/BioGRID) [PMID 25416956, 31515488, 32296183]; CCHCR1 (IntAct/BioGRID) [PMID 32296183]; CRYBA2 (IntAct/BioGRID) [PMID 32296183]; CTRC (IntAct/BioGRID) [PMID 32296183]; CYB5R2 (IntAct/BioGRID) [PMID 32296183]; DDX25 (IntAct/BioGRID) [PMID 32296183]; DMRT3 (IntAct/BioGRID) [PMID 32296183]; DTX3 (IntAct/BioGRID) [PMID 32296183]; EFHC2 (IntAct/BioGRID) [PMID 32296183]; ELOA (IntAct/BioGRID) [PMID 32296183]; ERCC4 (IntAct/BioGRID) [PMID 28514442, 33961781]; ESR2 (IntAct/BioGRID) [PMID 32296183]; FAAP20 (IntAct/BioGRID) [PMID 32296183]; FAM107A (IntAct/BioGRID) [PMID 32296183]; FARS2 (IntAct/BioGRID) [PMID 32296183]; FOXI1 (IntAct/BioGRID) [PMID 32296183]; GADD45GIP1 (IntAct/BioGRID) [PMID 32296183]; GFAP (IntAct/BioGRID) [PMID 32296183]; GIGYF1 (IntAct/BioGRID) [PMID 32296183].
NFKBID interacts with GLYCTK (IntAct/BioGRID) [PMID 32296183]; GPANK1 (IntAct/BioGRID) [PMID 32296183]; GRB10 (IntAct/BioGRID) [PMID 32296183]; HDAC4 (IntAct/BioGRID) [PMID 32296183]; HNRNPF (IntAct/BioGRID) [PMID 32296183]; HNRNPH1 (IntAct/BioGRID) [PMID 32296183]; HOXA1 (IntAct/BioGRID) [PMID 32296183]; HOXB5 (IntAct/BioGRID) [PMID 32296183]; HOXC8 (IntAct/BioGRID) [PMID 32296183]; HOXC9 (IntAct/BioGRID) [PMID 32296183]; HOXD3 (IntAct/BioGRID) [PMID 32296183]; HSBP1L1 (IntAct/BioGRID) [PMID 32296183]; IHO1 (IntAct/BioGRID) [PMID 32296183]; IKZF3 (IntAct/BioGRID) [PMID 32296183]; INCA1 (IntAct/BioGRID) [PMID 32296183]; IRX6 (IntAct/BioGRID) [PMID 32296183]; KICS2 (IntAct/BioGRID) [PMID 32296183]; KRT19 (IntAct/BioGRID) [PMID 32296183]; KRT34 (IntAct/BioGRID) [PMID 32296183]; KRT40 (IntAct/BioGRID) [PMID 25416956]; KRT75 (IntAct/BioGRID) [PMID 32296183]; KRT76 (IntAct/BioGRID) [PMID 32296183]; KRTAP6-2 (IntAct/BioGRID) [PMID 32296183]; LCK (IntAct/BioGRID) [PMID 32296183]; LGALS14 (IntAct/BioGRID) [PMID 32296183].
NFKBID interacts with LHX3 (IntAct/BioGRID) [PMID 32296183]; LMO2 (IntAct/BioGRID) [PMID 32296183]; LMO3 (IntAct/BioGRID) [PMID 32296183]; LMO4 (IntAct/BioGRID) [PMID 32296183]; LONP1 (BioGRID) [PMID 33961781]; MEOX2 (BioGRID) [PMID 32296183]; MRPL28 (IntAct/BioGRID) [PMID 32296183]; MRPL53 (IntAct/BioGRID) [PMID 32296183]; MYEF2 (IntAct/BioGRID) [PMID 32296183]; NCK2 (IntAct/BioGRID) [PMID 32296183]; NDUFB7 (IntAct/BioGRID) [PMID 32296183]; NFKB1 (IntAct/BioGRID) [PMID 28514442, 33961781]; NFKB2 (IntAct/BioGRID) [PMID 28514442, 33961781]; NICN1 (IntAct/BioGRID) [PMID 32296183]; NUP54 (IntAct/BioGRID) [PMID 32296183]; PATL1 (IntAct/BioGRID) [PMID 32296183]; PATZ1 (IntAct/BioGRID) [PMID 32296183]; PAX6 (IntAct/BioGRID) [PMID 32296183]; PKP1 (IntAct/BioGRID) [PMID 32296183]; PLEKHN1 (IntAct/BioGRID) [PMID 32296183]; POMC (IntAct/BioGRID) [PMID 32296183]; POU4F2 (IntAct/BioGRID) [PMID 32296183]; PRDM6 (IntAct/BioGRID) [PMID 32296183]; PRMT7 (IntAct/BioGRID) [PMID 32296183]; PSMB8 (IntAct/BioGRID) [PMID 32296183].
NFKBID interacts with PTCD1 (IntAct/BioGRID) [PMID 32296183]; QARS1 (IntAct/BioGRID) [PMID 32296183]; RAD51D (IntAct/BioGRID) [PMID 32296183]; RBM14 (IntAct/BioGRID) [PMID 32296183]; RBM41 (IntAct/BioGRID) [PMID 32296183]; RBM4B (IntAct/BioGRID) [PMID 32296183]; REL (IntAct/BioGRID) [PMID 28514442, 33961781]; RFX2 (IntAct/BioGRID) [PMID 32296183]; RING1 (IntAct/BioGRID) [PMID 32296183]; RSPH1 (IntAct) [PMID 35914814]; RTP5 (IntAct/BioGRID) [PMID 32296183]; RUNX1 (IntAct/BioGRID) [PMID 32296183]; SAMD11 (IntAct/BioGRID) [PMID 32296183]; SAMD4A (IntAct/BioGRID) [PMID 32296183]; SCNM1 (IntAct/BioGRID) [PMID 32296183]; SH2D1B (IntAct/BioGRID) [PMID 32296183]; SH3RF1 (BioGRID) [PMID 32296183]; SLU7 (IntAct/BioGRID) [PMID 32296183]; SMAD4 (IntAct/BioGRID) [PMID 32296183]; SMG9 (IntAct/BioGRID) [PMID 32296183]; SNAPC3 (IntAct/BioGRID) [PMID 32296183]; SORBS3 (IntAct/BioGRID) [PMID 32296183]; SPMIP2 (IntAct/BioGRID) [PMID 32296183]; SS18 (IntAct/BioGRID) [PMID 25416956, 31515488]; SSC4D (BioGRID) [PMID 32296183].
NFKBID interacts with SSX2 (BioGRID) [PMID 25416956]; SSX2B (BioGRID) [PMID 25416956]; TCF19 (IntAct/BioGRID) [PMID 32296183]; TCF4 (IntAct/BioGRID) [PMID 32296183]; TCL1A (IntAct/BioGRID) [PMID 32296183]; TEKT4 (IntAct/BioGRID) [PMID 32296183]; TEKT5 (IntAct/BioGRID) [PMID 32296183]; TFIP11 (IntAct/BioGRID) [PMID 32296183]; TRAF2 (IntAct/BioGRID) [PMID 32296183]; TRIM29 (IntAct/BioGRID) [PMID 32296183]; TRIM9 (IntAct/BioGRID) [PMID 25416956]; TRIML2 (IntAct/BioGRID) [PMID 32296183]; TSEN54 (IntAct/BioGRID) [PMID 32296183]; TSSK3 (IntAct/BioGRID) [PMID 32296183]; UTP23 (IntAct/BioGRID) [PMID 32296183]; VIM (IntAct/BioGRID) [PMID 32296183]; ZBTB16 (IntAct/BioGRID) [PMID 32296183]; ZC2HC1B (IntAct/BioGRID) [PMID 32296183]; ZC3H12A (BioGRID) [PMID 29471506]; ZIC1 (IntAct/BioGRID) [PMID 32296183].